Sutton disease 2
Homo sapiens, Enrichr library Rare Diseases AutoRIF ARCHS4 Predictions

Set type: genes associated with a disease
Resource: https://amp.pharm.mssm.edu/geneshot/

Genes (200):
LILRB2, NPL, CTSH, OGFR, GRAMD1A, PIK3R5, GPR132, TNFRSF14, HCLS1, SIRPA, SLC15A3, CASP4, MGAT1, FGD2, PTAFR, RAB7B, FOLR2, ARRB2, MYO9B, CCR1, FCGR2B, LCP2, MOB3C, FTL, CXCL16,
TNFAIP8, CYBB, SECTM1, TRIM25, GPR84, C1QC, CTSZ, NOD2, CSF1R, ELF4, EPSTI1, CD4, LILRB4, MYD88, MMP19, OSCAR, SPI1, BCL3, FMNL1, HLA-B, MPEG1, STX11, ACSL1, ADORA2A, GRN,
PLEKHO1, HELZ2, ICAM1, UNC93B1, SBNO2, VASP, CLEC7A, LYN, AOAH, DOCK2, OASL, PLAUR, LILRB5, DHX58, MS4A7, FCGRT, ITGAX, GBP2, TNFAIP2, MSC, LCP1, LITAF, NCF1B, HLA-E, NFKBIE,
LY96, RHOG, RELB, ZC3H12A, PILRA, CD86, C5AR1, PARP12, CTSS, CCR5, PSAP, STXBP2, IRF7, CCRL2, IGSF6, TYMP, TBXAS1, IL27, TRAF1, IRF5, NCF1, HCK, GBP1, TNIP1, MX2,
FGR, NFKB2, CMKLR1, PRKCD, CD274, NCF1C, CEBPB, EHD1, CASP5, PPP1R18, SLC2A6, HLA-DMB, OAS1, LGALS9, SLC43A2, C1QA, AP5B1, RNF19B, TLR2, TFEC, ADGRE2, SLAMF7, TICAM1, LSP1, NCF2,
CTSB, MYO1G, PFKFB3, GMIP, IL1RN, C3AR1, APOBR, MAN2B1, CD68, EMILIN2, FCER1G, CLEC4E, PLCB2, STAT6, IL6R, IRF1, PLEK, SIGLEC9, CD53, PLEKHO2, TOM1, SLC7A7, ALOX5, HLA-DPB1, WAS,
LAPTM5, NINJ1, SOD2, LILRB1, ADA2, STAB1, SIGLEC1, AIF1, PTPN6, APOL3, CSF2RB, LILRA6, VAV1, TLR4, SOCS3, GPSM3, CREG1, PARP14, CYTH1, TYROBP, NFKB1, CD40, HLA-A, AQP9, IFNGR2,
THEMIS2, CD163, CD14, IFI30, HLA-DRB1, SQOR, ARAP1, CYBA, TNFRSF1B, RIN3, EFHD2, TCIRG1, FCGR2C, PIK3AP1, TLR8, AMPD3, LILRB3, IL10RA, CYTH4, LAP3, ISG20, NCKAP1L, PARP10, TAP1, IFI35
